Refractory Leukemia
Homo sapiens, Harmonizome dataset DisGeNET Gene-Disease Associations

Link: https://www.disgenet.org/browser/0/1/0/C4725024
Set type: disease
Association: gene-disease associations curated from genetic association studies
Measurement: genetic association by data aggregation from genome-wide association and other genetic association studies

Genes (16):
ARR3, CASR, CD19, CD28, CXADR, IL15, IL2, MECOM, MTOR, NR1I3, PRKAR1A, PTPRC, SPG7, TNFRSF9, TRIM13, VEGFA
